# Tariquidar

Organism: Homo sapiens
Source: DSigDB
Evidence: ChEMBL activity

Targets (1):
- ABCG2 (ATP binding cassette subfamily G member 2 (JR blood group))
